Organism: Mus musculus
Source: CellMarker 2.0
Tissue: Brain
Condition: Glioblastoma

Marker genes (6):
- Aldh1a1 (aldehyde dehydrogenase family 1, subfamily A1): experiment (PMID 33531372)
- Lgr5 (leucine rich repeat containing G protein coupled receptor 5): experiment (PMID 30357839)
- Ly6a (lymphocyte antigen 6 family member A): experiment (PMID 33531372)
- Olig2 (oligodendrocyte transcription factor 2): experiment (PMID 33720050)
- Prom1 (prominin 1): reported as CD133; experiment (PMID 33618763)
- Sox2 (SRY (sex determining region Y)-box 2): experiment (PMID 32649888, 33618763)

Cell type: Stem cell, Brain, Glioblastoma
Cell Ontology: CL:0000034
Papers: LGR5 promotes tumorigenicity and invasion of glioblastoma stem-like cells and is a potential therapeutic target for a subset of glioblastoma patients. The Journal of pathology 2019 (PMID 30357839) | Cell Lineage-Based Stratification for Glioblastoma. Cancer cell 2020 (PMID 32649888) | Premalignant Oligodendrocyte Precursor cell Stall in a Heterogeneous State of Replication Stress Prior to Gliomagenesis. Cancer research 2021 (PMID 33531372) | Differentiated glioblastoma cells accelerate tumor progression by shaping the tumor microenvironment via CCN1-mediated macrophage infiltration. Acta neuropathologica communications 2021 (PMID 33618763) | N-cadherin upregulation mediates adaptive radioresistance in glioblastoma. The Journal of clinical investigation 2021 (PMID 33720050)
